H1-1 (Homo sapiens): relations recorded in curated interaction databases

H1-1 interacts with AATF (BioGRID) [PMID 33961781]; ABCC4 (IntAct/BioGRID) [PMID 30021884]; ABCC5 (IntAct/BioGRID) [PMID 30021884]; ACTB (BioGRID) [PMID 35831314]; ADAR (IntAct) [PMID 22810585]; ADARB1 (BioGRID) [PMID 33961781]; ADGB (IntAct/BioGRID) [PMID 30021884]; ADPRH (IntAct) [PMID 19895577]; AEBP2 (BioGRID) [PMID 16431907]; AIFM1 (IntAct/BioGRID) [PMID 29568061]; APOBEC3F (BioGRID) [PMID 33961781]; APP (BioGRID) [PMID 16854430]; ARHGAP10 (IntAct/BioGRID) [PMID 30021884]; ARHGAP5 (IntAct/BioGRID) [PMID 30021884]; ARRB2 (IntAct/BioGRID) [PMID 17620599]; ASAP2 (IntAct/BioGRID) [PMID 30021884]; ATF7IP (IntAct/BioGRID) [PMID 30021884]; BANF1 (BioGRID) [PMID 16203725]; BDNF (IntAct/BioGRID) [PMID 30021884]; BICD2 (IntAct/BioGRID) [PMID 30021884]; BMI1 (IntAct/BioGRID) [PMID 26468281, 34316702]; BMS1 (BioGRID) [PMID 33961781]; BRIX1 (BioGRID) [PMID 33961781]; C1QBP (BioGRID) [PMID 35831314]; C22orf42 (IntAct/BioGRID) [PMID 30021884].
H1-1 interacts with C7orf50 (BioGRID) [PMID 26186194, 33961781]; CABIN1 (IntAct/BioGRID) [PMID 30021884]; CASQ2 (IntAct/BioGRID) [PMID 30021884]; CBX1 (HPRD) [PMID 17158748]; CBX4 (IntAct) [PMID 21282530]; CBX5 (HPRD) [PMID 17158748]; CBX6 (BioGRID) [PMID 21282530]; CCDC120 (BioGRID) [PMID 33961781]; CCDC124 (IntAct/BioGRID) [PMID 30021884]; CCDC137 (BioGRID) [PMID 33961781]; CCNA1 (BIND/BioGRID) [PMID 8397206, 8463339, 8565853, 9860976]; CCNA2 (BioGRID) [PMID 8647086, 9053846, 9380407, 9885575, 11940657, 19631451 and 1 more]; CCNB1 (BioGRID) [PMID 8397206, 9885575, 10362260, 11836499, 15554878, 22158041]; CCND2 (BioGRID) [PMID 9178893, 9885575]; CCNE1 (BioGRID) [PMID 8647086, 9053846, 9380407, 9632134, 9840927, 9885575 and 5 more]; CCNE2 (BioGRID) [PMID 9840927]; CD81 (BioGRID) [PMID 23463506]; CDADC1 (IntAct/BioGRID) [PMID 30021884]; CDC27 (IntAct/BioGRID) [PMID 30021884]; CDC5L (BioGRID) [PMID 33961781]; CDC73 (BioGRID) [PMID 24360965]; CDK1 (BioGRID) [PMID 7790358, 8397206, 8397207, 9053846, 9885575, 10336450 and 18 more]; CDK11B (BioGRID) [PMID 21078675]; CDK2 (BioGRID) [PMID 7629134, 8393783, 8397206, 8397207, 8606778, 8641969 and 44 more]; CDK4 (BioGRID) [PMID 9464540, 10447003, 11132966, 16431923, 16878158].
H1-1 interacts with CDK5 (BioGRID) [PMID 10604467, 16029324, 29651006]; CDK6 (BioGRID) [PMID 9885575, 16878158]; CDK7 (IntAct/BioGRID) [PMID 8692842, 30021884]; CDKN1B (BioGRID) [PMID 11940657]; CDKN2D (BioGRID) [PMID 33961781]; CENPA (BioGRID) [PMID 16622419]; CENPF (IntAct/BioGRID) [PMID 30021884]; CFB (IntAct/BioGRID) [PMID 30021884]; CHCHD2P9 (IntAct) [PMID 30021884]; CHD4 (IntAct/BioGRID) [PMID 30021884]; CHERP (BioGRID) [PMID 33961781]; CMYA5 (IntAct/BioGRID) [PMID 30021884]; CNBP (IntAct/BioGRID) [PMID 28514442, 33961781]; CNTNAP5 (IntAct/BioGRID) [PMID 30021884]; CNTRL (IntAct/BioGRID) [PMID 30021884]; CPNE4 (IntAct/BioGRID) [PMID 28514442, 33961781]; CRCP (BioGRID) [PMID 33961781]; CRP (BioGRID/HPRD) [PMID 1989977]; CTCF (BioGRID) [PMID 26186194, 33961781]; CTCFL (BioGRID) [PMID 17048991]; CTR9 (BioGRID) [PMID 24360965]; CUL4A (BioGRID) [PMID 24360965]; CUL7 (BioGRID) [PMID 31343991]; CYSLTR2 (IntAct/BioGRID) [PMID 30021884]; DAXX (BioGRID) [PMID 33961781].
H1-1 interacts with DCAF1 (BioGRID) [PMID 24360965]; DCAF4 (BioGRID) [PMID 37689310]; DDB1 (BioGRID) [PMID 24360965]; DDX10 (BioGRID) [PMID 33961781]; DDX18 (BioGRID) [PMID 33961781]; DDX21 (HPRD) [PMID 17158748]; DDX24 (IntAct/BioGRID) [PMID 26186194, 28514442, 33961781]; DDX27 (BioGRID) [PMID 26186194]; DDX31 (BioGRID) [PMID 33961781]; DDX39A (BioGRID) [PMID 35831314]; DDX50 (BioGRID) [PMID 33961781]; DDX52 (BioGRID) [PMID 33961781]; DDX56 (BioGRID) [PMID 33961781]; DDX6 (IntAct/BioGRID) [PMID 30021884]; DEK (BioGRID/HPRD) [PMID 16696975, 17158748]; DET1 (BioGRID) [PMID 37689310]; DFFB (IntAct) [PMID 19882353]; DGKI (IntAct/BioGRID) [PMID 30021884]; DHX30 (IntAct/BioGRID) [PMID 26186194, 28514442, 33961781]; DHX57 (IntAct/BioGRID) [PMID 26186194, 28514442, 33961781]; DHX8 (BioGRID) [PMID 33961781]; DKC1 (BioGRID) [PMID 26186194, 33961781]; DLEC1 (IntAct/BioGRID) [PMID 30021884]; DMAP1 (IntAct/BioGRID) [PMID 30021884]; DMGDH (IntAct/BioGRID) [PMID 30021884].
H1-1 interacts with DNMT3B (BioGRID) [PMID 20923784]; DOT1L (BioGRID) [PMID 20431927]; DSEL (IntAct/BioGRID) [PMID 30021884]; DVL2 (BioGRID) [PMID 34299191]; E4F1 (IntAct/BioGRID) [PMID 28514442, 33961781]; EBNA1BP2 (IntAct/BioGRID) [PMID 26186194, 28514442, 33961781]; ECI2 (IntAct/BioGRID) [PMID 30021884]; ECT2 (BioGRID) [PMID 31586073]; EED (BioGRID) [PMID 16431907]; EGFL6 (IntAct/BioGRID) [PMID 30021884]; EHMT2 (BioGRID) [PMID 14985713]; ELAVL2 (IntAct/BioGRID) [PMID 26186194, 28514442, 33961781]; EMB (BioGRID) [PMID 33961781]; EMX2 (IntAct/BioGRID) [PMID 30021884]; EP300 (BioGRID) [PMID 9744860, 15308690]; EPB41L4B (BioGRID) [PMID 33961781]; EPB41L5 (BioGRID) [PMID 33961781]; ESRP2 (IntAct/BioGRID) [PMID 30021884]; EZH2 (BioGRID) [PMID 16431907]; FAIM (IntAct/BioGRID) [PMID 30021884]; FAM111A (BioGRID) [PMID 33961781]; FAM219A (BioGRID) [PMID 33961781]; FARS2 (IntAct/BioGRID) [PMID 26186194, 28514442, 33961781]; FAU (BioGRID) [PMID 33961781]; FGF10 (IntAct/BioGRID) [PMID 26186194, 28514442, 33961781].
H1-1 interacts with FGFBP1 (BioGRID) [PMID 33961781]; FTSJ3 (BioGRID) [PMID 26186194, 33961781]; FYTTD1 (BioGRID) [PMID 26186194]; GADD45A (HPRD) [PMID 10022855]; GAS2L3 (IntAct/BioGRID) [PMID 30021884]; GATA4 (BioGRID) [PMID 35182466]; GBP6 (IntAct/BioGRID) [PMID 30021884]; GLE1 (IntAct/BioGRID) [PMID 26186194, 28514442, 33961781]; GLYR1 (BioGRID) [PMID 33961781]; GNL2 (IntAct/BioGRID) [PMID 26186194, 28514442, 33961781]; GNL3 (BioGRID) [PMID 33961781]; GPATCH4 (BioGRID) [PMID 33961781]; GTPBP4 (IntAct/BioGRID) [PMID 26186194, 28514442, 33961781]; GZMA (BioGRID) [PMID 11060286]; H1-2 (IntAct/BioGRID/HPRD) [PMID 17158748, 30021884]; H1-3 (IntAct/BioGRID) [PMID 30021884]; H1-5 (IntAct/BioGRID/HPRD) [PMID 11266453, 30021884]; H1-6 (BioGRID) [PMID 33961781]; H1-8 (BioGRID) [PMID 33961781]; H2AB1 (HPRD) [PMID 11266453]; H2AB2 (HPRD) [PMID 11266453]; H2AB3 (HPRD) [PMID 11266453]; H2AC11 (BioGRID) [PMID 33961781]; H2AC12 (IntAct/BioGRID) [PMID 30021884]; H2AC13 (BioGRID) [PMID 33961781].
H1-1 interacts with H2AC14 (IntAct/BioGRID) [PMID 30021884]; H2AC15 (BioGRID) [PMID 33961781]; H2AC16 (BioGRID) [PMID 33961781]; H2AC17 (BioGRID) [PMID 33961781]; H2AC20 (IntAct/BioGRID) [PMID 30021884]; H2AC21 (IntAct/BioGRID) [PMID 26186194, 28514442, 30021884, 33961781]; H2AC4 (IntAct/BioGRID) [PMID 30021884]; H2AC8 (IntAct/BioGRID) [PMID 30021884]; H2AX (HPRD) [PMID 17158748]; H2BC10 (HPRD) [PMID 17158748]; H2BC18 (IntAct/BioGRID) [PMID 30021884]; H2BC21 (IntAct/BioGRID/HPRD) [PMID 11266453, 30021884]; H2BC4 (HPRD) [PMID 17158748]; H2BC6 (HPRD) [PMID 17158748]; H2BC7 (HPRD) [PMID 17158748]; H2BC8 (HPRD) [PMID 17158748]; H2BC9 (IntAct/BioGRID) [PMID 30021884]; H3-3A (HPRD) [PMID 17158748]; H3-3B (HPRD) [PMID 17158748]; H3-4 (IntAct/BioGRID/HPRD) [PMID 11266453, 30021884]; H3-7 (BioGRID) [PMID 30021884]; H3C1 (IntAct/BioGRID) [PMID 16622419, 29568061, 29764937]; H3C10 (IntAct/BioGRID) [PMID 16622419, 29568061, 29764937]; H3C11 (IntAct/BioGRID) [PMID 16622419, 29568061, 29764937]; H3C12 (IntAct/BioGRID) [PMID 16622419, 29568061, 29764937].
H1-1 interacts with H3C13 (IntAct) [PMID 30021884]; H3C14 (IntAct) [PMID 30021884]; H3C15 (IntAct) [PMID 30021884]; H3C2 (IntAct/BioGRID) [PMID 16622419, 29568061, 29764937]; H3C3 (IntAct/BioGRID) [PMID 16622419, 29568061, 29764937]; H3C4 (IntAct/BioGRID) [PMID 16622419, 29568061, 29764937]; H3C6 (IntAct/BioGRID) [PMID 16622419, 29568061, 29764937]; H3C7 (IntAct/BioGRID) [PMID 16622419, 29568061, 29764937]; H3C8 (IntAct/BioGRID) [PMID 16622419, 29568061, 29764937]; H4C1 (IntAct/BioGRID) [PMID 30021884]; H4C11 (IntAct/BioGRID) [PMID 30021884]; H4C12 (IntAct/BioGRID) [PMID 30021884]; H4C13 (IntAct/BioGRID) [PMID 30021884]; H4C14 (IntAct/BioGRID) [PMID 30021884]; H4C15 (IntAct/BioGRID) [PMID 30021884]; H4C16 (IntAct/BioGRID) [PMID 30021884]; H4C2 (IntAct/BioGRID) [PMID 30021884]; H4C3 (IntAct/BioGRID) [PMID 30021884]; H4C4 (IntAct/BioGRID) [PMID 30021884]; H4C5 (IntAct/BioGRID) [PMID 30021884]; H4C6 (IntAct/BioGRID) [PMID 30021884]; H4C8 (IntAct/BioGRID) [PMID 30021884]; H4C9 (IntAct/BioGRID) [PMID 30021884]; HDAC1 (BioGRID/HPRD) [PMID 17158748, 35831314]; HDGF (BioGRID) [PMID 35831314].
H1-1 interacts with HELLS (BioGRID) [PMID 33288900]; HEXIM1 (BioGRID) [PMID 29845934]; HMGN2 (IntAct/BioGRID) [PMID 30021884]; HNRNPCL1 (BioGRID) [PMID 33961781]; HNRNPD (BioGRID) [PMID 26318153]; HNRNPK (BioGRID) [PMID 35831314]; HNRNPL (BioGRID) [PMID 35831314]; HNRNPU (BioGRID) [PMID 35831314]; HP1BP3 (BioGRID) [PMID 26186194, 33961781]; HSPA1A (BioGRID) [PMID 32687490]; HSPA1B (BioGRID) [PMID 32687490]; HSPA6 (HPRD) [PMID 17158748]; HSPA7 (BioGRID) [PMID 32687490]; HTN3 (IntAct/BioGRID) [PMID 30021884]; HUNK (IntAct/BioGRID) [PMID 30021884]; ICAM1 (BioGRID) [PMID 23463506]; IGSF8 (BioGRID) [PMID 23463506]; ILF3 (BioGRID) [PMID 35831314]; IMP3 (BioGRID) [PMID 33961781]; IMP4 (BioGRID) [PMID 33961781]; INPP5A (IntAct/BioGRID) [PMID 30021884]; IQGAP1 (BioGRID) [PMID 35831314]; IRAK4 (BioGRID) [PMID 15927069]; JUN (IntAct) [PMID 25609649]; KANK1 (IntAct/BioGRID) [PMID 30021884].
H1-1 interacts with KAT2B (BioGRID) [PMID 9744860, 10891493]; KIF20A (BioGRID) [PMID 31586073]; KNOP1 (BioGRID) [PMID 26186194, 33961781]; KRI1 (BioGRID) [PMID 26186194, 33961781]; KRR1 (BioGRID) [PMID 26186194, 33961781]; LAMA2 (IntAct/BioGRID) [PMID 30021884]; LARP1 (IntAct/BioGRID) [PMID 26186194, 28514442, 33961781]; LARP1B (BioGRID) [PMID 33961781]; LARP7 (IntAct/BioGRID) [PMID 26186194, 28514442, 29845934, 33961781]; LENEP (BioGRID) [PMID 33961781]; LEO1 (BioGRID) [PMID 24360965]; LILRA3 (HPRD) [PMID 17158748]; LIMK1 (BioGRID) [PMID 8537403]; LIMK2 (BioGRID) [PMID 8537403]; LIN28B (BioGRID) [PMID 26186194]; LINGO2 (BioGRID) [PMID 33961781]; LMNA (BioGRID) [PMID 25948554, 35831314]; LMNB1 (BioGRID) [PMID 35831314]; LMO7 (BioGRID) [PMID 35831314]; LOX (BioGRID) [PMID 12686141]; LRRC36 (IntAct/BioGRID) [PMID 30021884]; LRRTM3 (BioGRID) [PMID 33961781]; LUC7L (BioGRID) [PMID 33961781]; LYAR (BioGRID) [PMID 33961781]; MACROH2A1 (BioGRID/HPRD) [PMID 17158748, 25417162].
H1-1 interacts with MAK16 (BioGRID) [PMID 33961781]; MAP1LC3B (BioGRID) [PMID 31006538]; MCL1 (BioGRID) [PMID 15554878]; MCM2 (BioGRID) [PMID 25963833, 35831314]; MCM4 (BioGRID) [PMID 35831314]; MCM5 (IntAct/BioGRID) [PMID 30021884]; MCM6 (BioGRID) [PMID 35831314]; MDK (IntAct/BioGRID) [PMID 28514442, 33961781]; MEPCE (BioGRID) [PMID 29845934]; METTL17 (BioGRID) [PMID 26186194, 33961781]; MICALL1 (IntAct/BioGRID) [PMID 30021884]; MMAA (IntAct/BioGRID) [PMID 30021884]; MOV10 (IntAct/BioGRID) [PMID 26186194, 28514442, 33961781]; MPC2 (IntAct/BioGRID) [PMID 30021884]; MPHOSPH10 (BioGRID) [PMID 33961781]; MRPL18 (BioGRID) [PMID 33961781]; MRPL52 (BioGRID) [PMID 33961781]; MRPL9 (BioGRID) [PMID 33961781]; MRPS15 (IntAct/BioGRID) [PMID 30021884]; MRPS34 (IntAct/BioGRID) [PMID 28514442, 33961781]; MT-CO2 (BioGRID) [PMID 30021884]; MYBBP1A (BioGRID) [PMID 33961781]; MYC (IntAct/BioGRID) [PMID 21150319, 29467282]; NAP1L1 (BioGRID) [PMID 30902546]; NAP1L4 (BioGRID) [PMID 9325046].
H1-1 interacts with NASP (BioGRID/HPRD) [PMID 10893414, 30902546]; NAT10 (BioGRID) [PMID 33961781]; NCL (BioGRID) [PMID 33961781]; NEFH (IntAct/BioGRID) [PMID 30021884]; NFKB1 (IntAct) [PMID 25609649]; NGDN (BioGRID) [PMID 26186194]; NHP2 (BioGRID) [PMID 26186194]; NIFK (BioGRID) [PMID 26186194, 33961781]; NIN (IntAct/BioGRID) [PMID 30021884]; NKRF (BioGRID) [PMID 33961781]; NMNAT1 (IntAct/BioGRID) [PMID 26186194, 28514442, 33961781]; NOC3L (BioGRID) [PMID 33961781]; NOC4L (IntAct/BioGRID) [PMID 26186194, 28514442, 33961781]; NOL12 (IntAct/BioGRID) [PMID 26186194, 28514442, 33961781]; NOM1 (BioGRID) [PMID 33961781]; NOP14 (IntAct/BioGRID) [PMID 26186194, 28514442, 33961781]; NOP16 (BioGRID) [PMID 33961781]; NOP2 (BioGRID) [PMID 33961781]; NOP53 (BioGRID) [PMID 33961781]; NPM1 (BioGRID) [PMID 20431927]; NPR3 (IntAct/BioGRID) [PMID 30021884]; NSA2 (BioGRID) [PMID 26186194, 33961781]; NSD2 (BioGRID) [PMID 33961781]; NSD3 (IntAct/BioGRID) [PMID 23455924]; NUMA1 (BioGRID) [PMID 30021884].
H1-1 interacts with NUP43 (BioGRID) [PMID 37689310]; OASL (BioGRID) [PMID 33961781]; OSGIN2 (IntAct/BioGRID) [PMID 30021884]; PA2G4 (IntAct/BioGRID) [PMID 15064750]; PABPC4 (BioGRID) [PMID 26186194]; PAF1 (BioGRID) [PMID 24360965]; PAK1IP1 (BioGRID) [PMID 33961781]; PAK4 (BioGRID) [PMID 26598620]; PANK4 (IntAct/BioGRID) [PMID 30021884]; PARN (IntAct/BioGRID) [PMID 26186194, 28514442, 33961781]; PARP1 (BioGRID/HPRD) [PMID 17158748, 17214964]; PARP3 (BioGRID) [PMID 20064938]; PCLO (IntAct/BioGRID) [PMID 30021884]; PDCD4 (BioGRID) [PMID 35831314]; PDS5B (IntAct/BioGRID) [PMID 30021884]; PELP1 (BioGRID) [PMID 15456770]; PHF14 (HPRD) [PMID 17158748]; PIDD1 (IntAct/BioGRID) [PMID 30021884]; PIK3R6 (IntAct/BioGRID) [PMID 30021884]; PINX1 (BioGRID) [PMID 33961781]; PLA2G4F (IntAct/BioGRID) [PMID 30021884]; PLCB1 (IntAct/BioGRID) [PMID 30021884]; PMPCA (IntAct/BioGRID) [PMID 30021884, 33961781]; POP1 (BioGRID) [PMID 26186194, 33961781]; PPAN (BioGRID) [PMID 33961781].
H1-1 interacts with PPARGC1B (IntAct/BioGRID) [PMID 30021884]; PPIAL4C (IntAct/BioGRID) [PMID 30021884]; PPP4R3A (IntAct/BioGRID) [PMID 30021884]; PRDM1 (BioGRID) [PMID 14985713]; PRDM10 (BioGRID) [PMID 33961781]; PRDM15 (IntAct/BioGRID) [PMID 26186194, 28514442, 33961781]; PRKAB2 (BioGRID) [PMID 33961781]; PRKCA (BioGRID) [PMID 12056906, 15927069, 16314418]; PRKCB (BioGRID) [PMID 12056906]; PRKCD (BioGRID) [PMID 12056906, 16314418]; PRKCE (BioGRID) [PMID 16314418]; PRKCZ (BioGRID) [PMID 12056906]; PRKDC (BioGRID) [PMID 20356835]; PRKRA (BioGRID) [PMID 33961781]; PRLR (IntAct/BioGRID) [PMID 30021884]; PRMT5 (HPRD) [PMID 17158748]; PRR11 (IntAct/BioGRID) [PMID 26186194, 28514442, 33961781]; PSMD14 (BioGRID) [PMID 30745168]; PSMF1 (IntAct/BioGRID) [PMID 26186194, 28514442, 33961781]; PTCD1 (BioGRID) [PMID 26186194]; PTMA (BioGRID/HPRD) [PMID 8814229, 10891508]; PUM3 (IntAct/BioGRID) [PMID 28514442, 33961781]; PURA (BioGRID) [PMID 33961781]; RAB3IP (IntAct/BioGRID) [PMID 30021884]; RAD51B (BIND) [PMID 14595808].
H1-1 interacts with RAI14 (IntAct/BioGRID) [PMID 30021884]; RAN (HPRD) [PMID 17158748]; RARA (BioGRID) [PMID 20431927]; RBBP4 (BioGRID) [PMID 16431907]; RBBP5 (BioGRID) [PMID 37689310]; RBM19 (IntAct/BioGRID) [PMID 26186194, 28514442, 33961781]; RBM28 (BioGRID) [PMID 33961781]; RBM34 (IntAct/BioGRID) [PMID 26186194, 28514442, 33961781]; RBM39 (BioGRID) [PMID 28302793]; RBMS1 (IntAct/BioGRID) [PMID 26186194, 28514442, 33961781]; RBMS2 (BioGRID) [PMID 33961781]; RBMX2 (BioGRID) [PMID 33961781]; RBX1 (BioGRID) [PMID 24360965]; RCC1 (HPRD) [PMID 17158748]; RECQL4 (BioGRID) [PMID 29229926]; REV3L (IntAct/BioGRID) [PMID 30021884]; REXO4 (BioGRID) [PMID 33961781]; RHOH (IntAct/BioGRID) [PMID 30021884]; RIPK4 (IntAct/BioGRID) [PMID 30021884]; RNF151 (BioGRID) [PMID 33961781]; RNF213 (IntAct/BioGRID) [PMID 30021884]; RNF4 (BioGRID) [PMID 29180619]; RPF1 (BioGRID) [PMID 33961781]; RPF2 (IntAct/BioGRID) [PMID 26186194, 28514442, 33961781]; RPL10A (BioGRID) [PMID 26186194].
H1-1 interacts with RPL12 (BioGRID) [PMID 33961781]; RPL17 (BioGRID) [PMID 33961781]; RPL18A (BioGRID) [PMID 33961781]; RPL23AP32 (BioGRID) [PMID 33961781]; RPL26 (BioGRID) [PMID 33961781]; RPL26L1 (BioGRID) [PMID 33961781]; RPL28 (IntAct/BioGRID) [PMID 28514442]; RPL3 (BioGRID) [PMID 33961781]; RPL36AL (IntAct/BioGRID) [PMID 26186194, 28514442, 33961781]; RPL37 (BioGRID) [PMID 33961781]; RPL37A (BioGRID) [PMID 33961781]; RPL4 (BioGRID) [PMID 33961781]; RPL6 (BioGRID) [PMID 33961781]; RPL7A (BioGRID) [PMID 33961781]; RPL7L1 (BioGRID) [PMID 33961781]; RPL8 (BioGRID) [PMID 33961781]; RPLP0 (BioGRID) [PMID 33961781]; RPLP1 (BioGRID) [PMID 33961781]; RPLP2 (BioGRID) [PMID 33961781]; RPS10 (IntAct/BioGRID) [PMID 28514442, 33961781]; RPS13 (BioGRID) [PMID 33961781]; RPS15 (IntAct/BioGRID) [PMID 26186194, 28514442, 33961781]; RPS16 (BioGRID) [PMID 33961781]; RPS17 (BioGRID) [PMID 33961781]; RPS19 (BioGRID) [PMID 33961781].
H1-1 interacts with RPS2 (IntAct/BioGRID) [PMID 28514442, 33961781]; RPS20 (BioGRID) [PMID 33961781]; RPS23 (BioGRID) [PMID 33961781]; RPS24 (BioGRID) [PMID 33961781]; RPS26 (BioGRID) [PMID 33961781]; RPS26P11 (IntAct/BioGRID) [PMID 26186194, 28514442, 33961781]; RPS27A (BioGRID) [PMID 33961781]; RPS3 (IntAct/BioGRID) [PMID 26186194, 28514442, 33961781]; RPS3A (BioGRID) [PMID 26186194, 33961781]; RPS4Y2 (BioGRID) [PMID 33961781]; RPS5 (IntAct/BioGRID) [PMID 26186194, 28514442, 33961781]; RPS6 (BioGRID) [PMID 33961781]; RPS6KA5 (BioGRID) [PMID 9873047]; RPS9 (BioGRID) [PMID 33961781]; RPSA (IntAct/BioGRID) [PMID 26186194, 28514442, 33961781]; RRP12 (IntAct/BioGRID) [PMID 26186194, 28514442, 33961781]; RRP15 (BioGRID) [PMID 33961781]; RRP1B (BioGRID) [PMID 33961781]; RRP8 (IntAct/BioGRID) [PMID 28514442, 33961781]; RRS1 (BioGRID) [PMID 26186194, 33961781]; RSBN1 (BioGRID) [PMID 26186194, 33961781]; RSBN1L (BioGRID) [PMID 33961781]; RSL1D1 (BioGRID) [PMID 26186194, 33961781]; RSL24D1 (BioGRID) [PMID 33961781]; RTP3 (BioGRID) [PMID 33961781].
H1-1 interacts with RUFY1 (BioGRID) [PMID 36282215]; SAP130 (BioGRID) [PMID 35831314]; SCN4A (IntAct/BioGRID) [PMID 30021884]; SET (BioGRID) [PMID 21940793, 30902546, 33961781]; SETD1B (IntAct/BioGRID) [PMID 30021884]; SF3B1 (BioGRID) [PMID 26186194, 29764937, 33961781]; SF3B2 (BioGRID) [PMID 26186194]; SHCBP1L (IntAct/BioGRID) [PMID 30021884]; SIRT7 (BioGRID) [PMID 22586326]; SKIC8 (BioGRID) [PMID 24360965]; SLC31A2 (BioGRID) [PMID 33961781]; SLC39A3 (BioGRID) [PMID 33961781]; SMC5 (IntAct/BioGRID) [PMID 30021884]; SMPX (BioGRID) [PMID 30021884]; SNCA (BioGRID) [PMID 16854430]; SNRPD1 (BioGRID) [PMID 35831314]; SPATS2 (BioGRID) [PMID 33961781]; SPATS2L (BioGRID) [PMID 33961781]; SPOUT1 (IntAct/BioGRID) [PMID 26186194, 28514442]; SPRTN (BioGRID) [PMID 33567341]; SREK1 (BioGRID) [PMID 26186194, 33961781]; SRP68 (BioGRID) [PMID 33961781]; SRPK2 (BioGRID) [PMID 33961781]; SRSF1 (BioGRID) [PMID 33961781]; SRSF5 (BioGRID) [PMID 33961781].
H1-1 interacts with SSB (BioGRID) [PMID 33961781]; STAU1 (IntAct/BioGRID) [PMID 26186194, 28514442, 33961781]; STAU2 (IntAct/BioGRID) [PMID 26186194, 28514442, 33961781]; STEAP4 (IntAct/BioGRID) [PMID 30021884]; STIM1 (BioGRID) [PMID 33961781]; SURF6 (IntAct/BioGRID) [PMID 26186194, 28514442, 33961781]; SUZ12 (BioGRID) [PMID 16431907]; TAAR3P (IntAct) [PMID 30021884]; TAF1 (BioGRID) [PMID 21145483]; TENT4B (BioGRID) [PMID 33961781]; TERF1 (IntAct/BioGRID) [PMID 21044950]; TERF2IP (IntAct/BioGRID) [PMID 21044950]; THAP4 (IntAct/BioGRID) [PMID 30021884]; THAP7 (BioGRID) [PMID 33961781]; THRAP3 (IntAct/BioGRID) [PMID 30021884]; TLK1 (HPRD) [PMID 10523312]; TOE1 (IntAct/BioGRID) [PMID 26186194, 28514442, 33961781]; TOP1 (HPRD) [PMID 17158748]; TPPP (IntAct/BioGRID) [PMID 26186194, 28514442, 30021884]; TRIM25 (IntAct) [PMID 22810585, 28169297]; TRIM71 (IntAct/BioGRID) [PMID 26186194, 28514442, 33961781]; TRIP12 (BioGRID) [PMID 33961781]; TRMT1 (BioGRID) [PMID 33961781]; TRUB2 (IntAct/BioGRID) [PMID 26186194, 28514442]; TSKS (IntAct/BioGRID) [PMID 30021884].
H1-1 interacts with TTF1 (BioGRID) [PMID 33961781]; TUBA8 (IntAct/BioGRID) [PMID 26186194, 28514442, 33961781]; U2SURP (BioGRID) [PMID 33961781]; UBASH3B (IntAct/BioGRID) [PMID 24189400]; UNC13C (IntAct/BioGRID) [PMID 30021884]; UPF1 (IntAct/BioGRID) [PMID 26186194, 28514442, 33961781]; USP11 (BioGRID) [PMID 33567341]; USP48 (BioGRID) [PMID 36607699]; UTP23 (IntAct/BioGRID) [PMID 26186194, 28514442, 33961781]; UTP3 (IntAct/BioGRID) [PMID 30021884, 33961781]; VPS13B (IntAct/BioGRID) [PMID 30021884]; VSIG1 (IntAct/BioGRID) [PMID 30021884]; VTCN1 (IntAct/BioGRID) [PMID 30021884]; WDR37 (IntAct/BioGRID) [PMID 30021884]; WDR5 (BioGRID) [PMID 24360965]; WDR74 (BioGRID) [PMID 33961781]; WDR77 (HPRD) [PMID 17158748]; WSB2 (BioGRID) [PMID 37689310]; WWP2 (BioGRID) [PMID 31048545]; XRCC4 (IntAct/BioGRID) [PMID 30021884]; XRCC5 (HPRD) [PMID 17158748]; XRCC6 (HPRD) [PMID 17158748]; YBX1 (BioGRID) [PMID 33961781]; YBX2 (IntAct/BioGRID) [PMID 26186194, 28514442, 33961781]; YBX3 (BioGRID) [PMID 33961781].
H1-1 interacts with YWHAE (BioGRID) [PMID 35831314]; YWHAQ (BioGRID) [PMID 35831314]; ZBTB11 (BioGRID) [PMID 33961781]; ZBTB48 (IntAct/BioGRID) [PMID 28514442, 33961781]; ZC3H10 (BioGRID) [PMID 33961781]; ZC3H3 (IntAct/BioGRID) [PMID 26186194, 28514442, 33961781]; ZC3H8 (IntAct/BioGRID) [PMID 26186194, 28514442, 33961781]; ZC3HAV1 (IntAct/BioGRID) [PMID 26186194, 28514442, 33961781]; ZCCHC3 (BioGRID) [PMID 26186194, 33961781]; ZCCHC9 (BioGRID) [PMID 33961781]; ZCRB1 (IntAct/BioGRID) [PMID 26186194, 28514442, 33961781]; ZFAND2B (IntAct/BioGRID) [PMID 26186194, 28514442, 33961781]; ZFYVE1 (IntAct/BioGRID) [PMID 30021884]; ZMYM4 (IntAct/BioGRID) [PMID 30021884]; ZNF16 (BioGRID) [PMID 33961781]; ZNF189 (IntAct/BioGRID) [PMID 26186194, 28514442, 33961781]; ZNF22 (IntAct/BioGRID) [PMID 26186194, 28514442, 33961781]; ZNF274 (IntAct/BioGRID) [PMID 28514442, 33961781]; ZNF331 (IntAct/BioGRID) [PMID 28514442, 33961781]; ZNF346 (BioGRID) [PMID 33961781]; ZNF48 (IntAct/BioGRID) [PMID 26186194, 28514442]; ZNF485 (BioGRID) [PMID 33961781]; ZNF512 (BioGRID) [PMID 33961781]; ZNF536 (IntAct/BioGRID) [PMID 30021884]; ZNF574 (IntAct/BioGRID) [PMID 26186194, 28514442, 33961781].
H1-1 interacts with ZNF668 (IntAct/BioGRID) [PMID 26186194, 28514442, 33961781]; ZNF70 (IntAct/BioGRID) [PMID 26186194, 28514442, 33961781]; ZNF71 (IntAct/BioGRID) [PMID 28514442, 33961781]; ZNF746 (BioGRID) [PMID 25315684]; ZNF771 (IntAct/BioGRID) [PMID 26186194, 28514442, 33961781]; ZNF777 (BioGRID) [PMID 33961781]; ZSCAN25 (IntAct/BioGRID) [PMID 26186194, 28514442, 33961781].
H1-1 is in a complex with ACTB (CORUM) [PMID 17620012]; API5 (CORUM) [PMID 17620012]; BANF1 (CORUM) [PMID 17620012]; BANF2 (CORUM) [PMID 17620012]; C1QBP (CORUM) [PMID 17620012]; CKB (CORUM) [PMID 17620012]; DDX39A (CORUM) [PMID 17620012]; EMD (CORUM) [PMID 17620012]; H3C1 (CORUM) [PMID 17620012]; H3C10 (CORUM) [PMID 17620012]; H3C11 (CORUM) [PMID 17620012]; H3C12 (CORUM) [PMID 17620012]; H3C2 (CORUM) [PMID 17620012]; H3C3 (CORUM) [PMID 17620012]; H3C4 (CORUM) [PMID 17620012]; H3C6 (CORUM) [PMID 17620012]; H3C7 (CORUM) [PMID 17620012]; H3C8 (CORUM) [PMID 17620012]; HDAC1 (CORUM) [PMID 17620012]; HDAC3 (CORUM) [PMID 17620012]; HDGF (CORUM) [PMID 17620012]; HNRNPK (CORUM) [PMID 17620012]; HNRNPL (CORUM) [PMID 17620012]; HNRNPU (CORUM) [PMID 17620012]; ILF3 (CORUM) [PMID 17620012].
H1-1 is in a complex with IQGAP1 (CORUM) [PMID 17620012]; LEMD3 (CORUM) [PMID 17620012]; LMNA (CORUM) [PMID 17620012]; LMNB1 (CORUM) [PMID 17620012]; LMO7 (CORUM) [PMID 17620012]; LSM8 (CORUM) [PMID 17620012]; MCM2 (CORUM) [PMID 17620012]; MCM4 (CORUM) [PMID 17620012]; MCM6 (CORUM) [PMID 17620012]; NMI (CORUM) [PMID 17620012]; PDCD4 (CORUM) [PMID 17620012]; RB1 (CORUM) [PMID 17620012]; RBL1 (CORUM) [PMID 17620012]; RBL2 (CORUM) [PMID 17620012]; SAP130 (CORUM) [PMID 17620012]; SNRPD1 (CORUM) [PMID 17620012]; THRA (CORUM) [PMID 17620012]; YWHAE (CORUM) [PMID 17620012]; YWHAQ (CORUM) [PMID 17620012].